Organism: Homo sapiens
Source: ChEA3 tissue library, lymphatic
Content: genes co-expressed with the factor in samples of this tissue

Co-expressed genes (300):
INTS9, CDK5RAP1, APOBEC3H, HTRA2, USP39, MUTYH, TMCO6, VAMP8, ZNF76, ZNF222, PRCC, ZNF202, KRI1, NCAPH2, ZNF446, ACAP1, LRRC23, PYCR2, TRMT61B, PSME1, INO80B, DDX23, SUGP1, TMEM39B, AUP1,
MAT2B, DMAP1, TRMT2A, TYROBP, ANKZF1, BST2, BCCIP, NRBP1, ACTR5, PDRG1, TRAPPC1, SPIN2A, ZNF622, RNF167, OTUD5, LRRC24, SH3GL1P3, NFRKB, NHEJ1, LOC102724594, SGSM3, SAFB, ATOX1, THOC6, GSTK1,
SLC9A8, KRABD3, GGA3, RNF25, PRMT2, ZNF530, THYN1, STRADA, STX4, STYXL1, GRIPAP1, TUT1, PYROXD2, LDB1, ARHGAP9, TRNAU1AP, TOE1, RPS16, YJU2, TRAIP, IFT27, NAA80, OTUB1, ARHGDIB, SORCS1,
ALKBH3, PSME3, LYG1, NOC4L, STK32C, DALRD3, DERL1, TAB1, RTF2, DDX41, OPTN, ERAL1, MARS1, SCAMP3, MBD1, IL15RA, RGS14, ARPC4-TTLL3, DNAJC4, TMEM94, CCDC167, TFPT, XAB2, ZNF34, TEX264,
MISO1, ING4, NXF1, CIDECP1, SUPT20H, ARHGAP33, ZCWPW1, NOAZFP, NARF, ZNF707, REEP4, YWHAB, POP5, RBM34, ZNF692, MTMR14, TMBIM6, TNNI2, TIMM10B, ATP5MF-PTCD1, ZNF830, ZNF223, EXOSC5, TTC13, XPNPEP2,
PRDX5, PMF1-BGLAP, TRAV16, UMPS, CLASRP, SELENOS, ZNF18, TOR2A, WASHC3, MON1A, CACNA2D4, VPS45, CCDC159, ALKBH2, CCDC22, UQCRC1, MCF2, TJAP1, RP11-793H13.10, ARMC7, TNNT2, SPMIP6, ZNF517, ILKAP, PARP6,
ZNF384, PPIB, ZNF74, DERL2, USP4, CNNM3, FUZ, EIF1, SLC25A12, PSD, COASY, PABPN1L, FOXRED1, LRRC56, PPP1R3F, RPL28, RP11-296A16.1, UBE2F, SRRT, SDF2L1, TBC1D10C, AQP11, CCDC154, EIF2D, PPIL2,
TTC31, VPS16, CXXC1, DNTTIP1, TREX1, VBP1, PTPN23, CUTC, UNG, QNG1, MYL2, EPO, DOLPP1, HSH2D, CAPZB, RP11-730G20.2, SAMD10, RP11-497J7.2, SUPT5H, TRAF3IP2, AMPD1, ASIP, DEFB124, IP6K2, STK11IP,
ESS2, AZIN2, UNC45B, INPP5E, TH, TMEM255A, GSTP1, POLR3E, DAZAP1, SMYD3, INMT-MINDY4, WDR4, METTL3, PTCD3, MRFAP1L1, PMM1, PRUNE1, PAF1, S100A6, NAE1, PFN4, EVL, CIRSR, RP11-578F21.6, TRAF3IP3,
HAUS8, CTD-2369P2.10, IGHV5-51, SNRPD2, TSNARE1, ARPC2, PRPF4, SAAL1, TREM2, SGF29, FARSA, MTND1P11, UBA7, RASGEF1C, VASP, MAPKAPK3, SPOUT1, RP5-874C20.8, PNPLA6, FRMPD4, PCYOX1L, RP11-146E13.5, TRPT1, IFT46, OVGP1,
TDP1, ZNF213, ATRIP, TWF2, HDAC8, EFHB, NEMP1, IGLV8-61, ZNF274, MAP1LC3C, DHRS13, TRIP4, PRPF6, BLVRA, CCAR2, DENND6B, MED24, UBE2L6, PCGF1, LGALS12, RP11-468E2.4, CACNB1, BECN1, CCDC124, INTS14,
TOR1AIP1, UBA1, CNTROB, XRCC1, PMF1, PGC, SLC25A6P3, S100A9, ZNF653, SLC26A11, PTPRN, PRIMPOL, SLC35H1, LRSAM1, PTPN7, RNPS1, CFAP46, TTLL4, IFFO1, GET3, JMJD6, CEP85, RNF31, TRIM21, TRA2A

Transcription factor: ZNF212 (zinc finger protein 212)
